Organism: Homo sapiens
Source: Harmonizome dataset GO Molecular Function Annotations 2023
Set type: molecular function
Association: gene-molecular function associations from curated gene annotations
Measurement: association by literature curation

Genes (8):
- AICDA (activation induced cytidine deaminase)
- APOBEC3A (apolipoprotein B mRNA editing enzyme catalytic subunit 3A)
- APOBEC3B (apolipoprotein B mRNA editing enzyme catalytic subunit 3B)
- APOBEC3C (apolipoprotein B mRNA editing enzyme catalytic subunit 3C)
- APOBEC3D (apolipoprotein B mRNA editing enzyme catalytic subunit 3D)
- APOBEC3F (apolipoprotein B mRNA editing enzyme catalytic subunit 3F)
- APOBEC3G (apolipoprotein B mRNA editing enzyme catalytic subunit 3G)
- APOBEC3H (apolipoprotein B mRNA editing enzyme catalytic subunit 3H)

Gene list: deoxycytidine deaminase activity
Catalysis of the reaction: deoxycytidine + H2O = deoxyuridine + NH3. (Gene Ontology, GO_0047844)
Link: http://amigo.geneontology.org/amigo/term/GO:0047844
